protein polymerization
Escherichia coli K-12, Gene Ontology annotations

The process of creating protein polymers, compounds composed of a large number of component monomers; polymeric proteins may be made up of different or identical monomers. Polymerization occurs by the addition of extra monomers to an existing poly- or oligomeric protein.

Identifier: GO:0051258
Synonyms: protein polymer biosynthesis; protein polymer biosynthetic process; protein polymer formation
Parent terms: is a protein-containing complex assembly
Aspect: biological process
Evidence codes: IDA direct assay; IEA electronic annotation

Genes annotated directly (1):
- ftsZ (cell division protein FtsZ): acts upstream of or within, IDA PMID:21321206; IDA PMID:8917533 | involved in, IEA
